Organism: Sus scrofa
Source: Gene Ontology annotations
Aspect: biological process
Evidence codes: IEA electronic annotation; ISS sequence or structural similarity

Genes annotated directly (3):
- F2R (coagulation factor II thrombin receptor): involved in, ISS
- NFKBIZ (NFKB inhibitor zeta): involved in, IEA
- NOTCH1 (notch receptor 1): involved in, IEA

Further genes annotated to more specific terms (2):
XIAP, SOX9

GO term: homeostasis of number of cells within a tissue
Any biological process involved in the maintenance of the steady-state number of cells within a population of cells in a tissue.
Identifier: GO:0048873
Parent terms: is a tissue homeostasis; is a homeostasis of number of cells
Child terms with annotated genes: regulation of cell proliferation involved in tissue homeostasis (1); regulation of apoptosis involved in tissue homeostasis (1)
